Organism: Homo sapiens
Source: Harmonizome dataset PFOCR Pathway Figure Associations 2023
Set type: pathway

Genes (8):
BCR BLNK BTK CD19 LYN PDK1 PLCG2 SYK

Gene list: PMC2194118__F6
Molecular dissection of the signaling cascade underlying BCR-controlled integrin A4B1-mediated adhesion (Pathway Figure Optical Character Recognition, )
Study: PMC2194118
Link: https://pfocr.wikipathways.org/figures/PMC2194118__F6.html
